# NADPH oxidase complex

Organism: Sus scrofa
Source: Gene Ontology annotations
Aspect: cellular component
Evidence codes: IBA biological aspect of ancestor; IEA electronic annotation; ISS sequence or structural similarity

A enzyme complex of which the core is a heterodimer composed of a light (alpha) and heavy (beta) chain, and requires the cytosolic regulatory subunits at least NCF1/p47-phox, NCF2/p67-phox, NCF4/p40-phox and the small GTPase RAC1 or RAC2 for activity. Functions in superoxide generation by the NADPH-dependent reduction of O2.

Genes annotated directly (6):
- CYBA (cytochrome b-245 alpha chain): part of, IBA; IEA; ISS
- NCF2 (neutrophil cytosolic factor 2): part of, IEA; IBA
- DUOX2 (dual oxidase 2): part of, IBA
- NOX4 (NADPH oxidase 4): part of, IBA
- NOX5 (NADPH oxidase 5): part of, IBA
- CYBB (cytochrome b-245 beta chain): part of, IEA; ISS; IBA

Genes annotated directly: part of, IBA; IEA (5):
- DUOX1 (dual oxidase 1)
- NCF1 (neutrophil cytosolic factor 1)
- NOX1 (NADPH oxidase 1)
- NOX3 (NADPH oxidase 3)
- NOXA1 (NADPH oxidase activator 1)

Genes annotated directly: part of, IEA (4):
DUOXA1, DUOXA2, NCF4, NOXO1

Identifier: GO:0043020
Parent terms: is a plasma membrane protein complex; is a oxidoreductase complex
